Organism: Arabidopsis thaliana
Source: Gene Ontology annotations
Aspect: biological process
Further genes annotated only to more specific terms: 378
Evidence codes: IBA biological aspect of ancestor; IDA direct assay; IEA electronic annotation; IEP expression pattern; IGI genetic interaction; IMP mutant phenotype

Genes annotated directly (33):
- AGL15 (AGAMOUS-like 15): acts upstream of or within, IMP PMID:27513887
- AGL79 (AGAMOUS-like 79): involved in, IMP PMID:37148653
- AIB (ABA-inducible BHLH-type transcription factor): acts upstream of or within, IGI with AIB, AT4G00870, AT4G16430 PMID:23935516
- AT1G01260 (basic helix-loop-helix (bHLH) DNA-binding superfamily protein): acts upstream of or within, IGI with AIB, AT4G00870, AT4G16430 PMID:23935516
- AT1G02813 (pectinesterase (Protein of unknown function, DUF538)): involved in, IDA PMID:37631202; IBA
- AT1G02816 (pectinesterase (Protein of unknown function, DUF538)): involved in, IDA PMID:37631202; IBA
- AT2G21230 (Basic-leucine zipper (bZIP) transcription factor family protein): acts upstream of or within, IMP PMID:27402171 | involved in, IMP PMID:27402171
- AT2G43140 (basic helix-loop-helix (bHLH) DNA-binding superfamily protein): acts upstream of or within, IDA PMID:26625868
- AT2G46490 (uncharacterized protein): involved in, IDA PMID:36840200
- AT3G10040 (sequence-specific DNA binding transcription factor): acts upstream of or within, IEP PMID:25226037
- AT3G10930 (uncharacterized protein): acts upstream of or within, IEP PMID:28586470
- AT4G00238 (DNA-binding storekeeper protein-related transcriptional regulator): acts upstream of or within, IMP PMID:27031427
- AT4G00250 (DNA-binding storekeeper protein-related transcriptional regulator): acts upstream of or within, IMP PMID:27031427
- AT4G00870 (basic helix-loop-helix (bHLH) DNA-binding superfamily protein): acts upstream of or within, IGI with AIB, AT4G00870, AT4G16430 PMID:23935516
- AT4G02360 (transmembrane protein, putative (Protein of unknown function, DUF538)): involved in, IDA PMID:37631202; IBA
- AT4G02370 (pectinesterase (Protein of unknown function, DUF538)): involved in, IDA PMID:37631202; IBA
- AT4G16430 (basic helix-loop-helix (bHLH) DNA-binding superfamily protein): acts upstream of or within, IGI with AIB, AT4G00870, AT4G16430 PMID:23935516
- AT4G37180 (Homeodomain-like superfamily protein): acts upstream of or within, IDA PMID:26903506
- AT5G35110 (uncharacterized protein): involved in, IDA PMID:36840200
- BBX10 (B-box type zinc finger protein with CCT domain-containing protein): acts upstream of or within, IMP PMID:29187570
- ERF4 (ethylene responsive element binding factor 4): involved in, IDA PMID:33709105
- FBW2 (F-BOX WITH WD-40 2): acts upstream of or within, IMP PMID:20624295
- FVE (Transducin family protein / WD-40 repeat family protein): involved in, IEA
- GAI (GRAS family transcription factor family protein): involved in, IMP (has input GA3OX1) PMID:11606552
- GID1B (alpha/beta-Hydrolases superfamily protein): involved in, IGI with GID1C (has input GID1A) PMID:24961590
- GID1C (alpha/beta-Hydrolases superfamily protein): involved in, IGI with GID1B (has input GID1A) PMID:24961590
- GTE4 (global transcription factor group E4): involved in, IDA PMID:36372880
- NAC083 (NAC domain containing protein 83): involved in, IDA PMID:37731912
- NFC5 (nucleosome/chromatin assembly factor group C5): involved in, IMP PMID:22102827; IEA
- RFI2 (RING/U-box superfamily protein): involved in, IMP PMID:16709197
- TIFY8 (TIFY domain protein 8): involved in, IEP PMID:36834490
- TOC1 (CCT motif -containing response regulator protein): acts upstream of or within, IDA PMID:22315425
- TOE2 (target of early activation tagged (EAT) 2): acts upstream of or within, IGI with RAP2.7 PMID:32807500

GO term: negative regulation of gene expression
Any process that decreases the frequency, rate or extent of gene expression. Gene expression is the process in which a gene's coding sequence is converted into a mature gene product (protein or RNA).
Identifier: GO:0010629
Parent terms: is a regulation of gene expression; is a negative regulation of macromolecule biosynthetic process
Regulates: negatively regulates gene expression
Child terms with annotated genes: mRNA catabolic process (102); transposable element silencing (8); post-transcriptional gene silencing (49); negative regulation of translation (38); regulatory ncRNA-mediated gene silencing (147); negative regulation of gene expression, epigenetic (170); mRNA destabilization (53)
